NCI-H630
Homo sapiens, Harmonizome dataset COSMIC Cell Line Gene CNV Profiles

disease: carcinoma (rectum primary) (Cell Line Ontology, CLO_0008099)

Set type: cell line
Association: gene-cell line associations by copy number variation of gene across cell lines
Measurement: copy number variation by microarray

High copy number (17):
- CFAP251 (cilia and flagella associated protein 251)
- LINC00934 (long independently transcribed non-coding RNA 934)
- TMEM233 (transmembrane protein 233)
- CCDC60 (coiled-coil domain containing 60)
- MGAT4C (MGAT4 family member C)
- SCN8A (sodium voltage-gated channel alpha subunit 8)
- CAND1 (cullin associated and neddylation dissociated 1)
- BORCS5 (BLOC-1 related complex subunit 5)
- CREBL2 (cAMP responsive element binding protein like 2)
- GPR19 (G protein-coupled receptor 19)
- DUSP16 (dual specificity phosphatase 16)
- DNM1L (dynamin 1L)
- YARS2 (tyrosyl-tRNA synthetase 2)
- IRAG2 (inositol 1,4,5-triphosphate receptor associated 2)
- DNAI7 (dynein axonemal intermediate chain 7)
- ETFRF1 (electron transfer flavoprotein regulatory factor 1)
- KRAS (KRas proto-oncogene, GTPase)

Low copy number (5):
BRCA1 MACROD2-AS1 PUDP OR2T11 OR2T10
